GO term: proton-transporting ATP synthase activity, rotational mechanism
Species: Dictyostelium discoideum
Database: Gene Ontology annotations
Description: Enables the synthesis of ATP from ADP and phosphate by the transfer of protons from one side of a membrane to the other by a rotational mechanism driven by a gradient according to the reaction: ADP + phosphate + 5 H+(out) => ATP + H2O + 4 H+(in).
Identifier: GO:0046933
Synonyms: hydrogen ion transporting ATP synthase activity, rotational mechanism
Parent terms: is a proton channel activity; is a ligase activity
Aspect: molecular function
Evidence codes: IBA biological aspect of ancestor; IEA electronic annotation; ISS sequence or structural similarity

Genes annotated directly (3):
- atp5b (ATP synthase beta chain, mitochondrial): contributes to, IBA | enables, IEA; ISS
- atp5D (ATP synthase F1 delta): contributes to, IBA | enables, IEA; ISS
- atp6: contributes to, IBA

Genes annotated directly: contributes to, IBA | enables, IEA (4):
- atp1
- atp5C1 (ATP synthase gamma chain)
- atp5e (ATP synthase epsilon chain, mitochondrial)
- atp5O (mitochondrial F1 complex ATP synthase, O subunit)
